Organism: Caenorhabditis elegans
Source: WormEnrichr library Phenotypes WormBase 2018
Set type: genes associated with a phenotype

Genes (21):
dyb-1, ocrl-1, dyc-1, gsa-1, denn-4, R13A5.7, R05A10.10, tyra-3, eat-16, ser-4, rsbp-1, egl-30, goa-1, K01G12.4, cat-2, dys-1, rae-1, kin-2, acy-1, ttr-32, ser-3

Gene list: hyperactive WBPhenotype:0000642
